Sulfolobus polyhedral virus 1: curated Gene Ontology annotations
Source: UniProt-GOA
Evidence codes: IDA direct assay

icosahedral viral capsid (cellular component, GO:0019030)
- ORF27 (Capsid protein VP10): located in, IDA PMID:31636205
- ORF43 (Capsid protein VP4): located in, IDA PMID:31636205

viral nucleocapsid (cellular component, GO:0019013)
- ORF45 (Nucleocapsid VP1): located in, IDA PMID:31636205

DNA binding (molecular function, GO:0003677)
- ORF45: enables, IDA PMID:31636205
